# autophagosome (GO:0005776)

Organism: Mus musculus
Source: miEAA, GO Annotations indirect mature

microRNAs (109):
- mmu-let-7b-5p
- mmu-miR-106a-5p
- mmu-miR-1187
- mmu-miR-1193-3p
- mmu-miR-1198-5p
- mmu-miR-1199-5p
- mmu-miR-124-3p
- mmu-miR-129-5p
- mmu-miR-132-3p
- mmu-miR-136-5p
- mmu-miR-139-5p
- mmu-miR-142a-5p
- mmu-miR-149-5p
- mmu-miR-155-5p
- mmu-miR-15a-5p
- mmu-miR-17-5p
- mmu-miR-181a-5p
- mmu-miR-181b-5p
- mmu-miR-184-3p
- mmu-miR-1843a-5p
- mmu-miR-1931
- mmu-miR-1943-5p
- mmu-miR-1967
- mmu-miR-19b-3p
- mmu-miR-1b-5p
- mmu-miR-20a-5p
- mmu-miR-212-3p
- mmu-miR-214-3p
- mmu-miR-216c-5p
- mmu-miR-223-3p
- mmu-miR-26a-5p
- mmu-miR-297a-5p
- mmu-miR-297b-3p
- mmu-miR-301b-3p
- mmu-miR-3058-5p
- mmu-miR-3059-5p
- mmu-miR-3064-3p
- mmu-miR-3069-5p
- mmu-miR-3082-5p
- mmu-miR-30a-5p
- mmu-miR-30b-5p
- mmu-miR-30c-5p
- mmu-miR-30d-5p
- mmu-miR-30e-5p
- mmu-miR-3105-5p
- mmu-miR-324-3p
- mmu-miR-329-3p
- mmu-miR-335-3p
- mmu-miR-340-5p
- mmu-miR-342-3p
- mmu-miR-3473c
- mmu-miR-34a-5p
- mmu-miR-34b-5p
- mmu-miR-34c-5p
- mmu-miR-362-3p
- mmu-miR-377-3p
- mmu-miR-384-5p
- mmu-miR-425-5p
- mmu-miR-449a-5p
- mmu-miR-449b
- mmu-miR-449c-5p
- mmu-miR-450b-5p
- mmu-miR-466a-3p
- mmu-miR-466a-5p
- mmu-miR-466b-3p
- mmu-miR-466c-3p
- mmu-miR-466d-3p
- mmu-miR-466d-5p
- mmu-miR-466e-3p
- mmu-miR-466e-5p
- mmu-miR-466f-3p
- mmu-miR-466i-5p
- mmu-miR-466k
- mmu-miR-466l-5p
- mmu-miR-466m-3p
- mmu-miR-466n-5p
- mmu-miR-466o-3p
- mmu-miR-466p-3p
- mmu-miR-466p-5p
- mmu-miR-466q
- mmu-miR-467f
- mmu-miR-467g
- mmu-miR-5099
- mmu-miR-511-3p
- mmu-miR-5113
- mmu-miR-5125
- mmu-miR-5135
- mmu-miR-541-5p
- mmu-miR-543-3p
- mmu-miR-546
- mmu-miR-574-5p
- mmu-miR-590-3p
- mmu-miR-665-3p
- mmu-miR-667-3p
- mmu-miR-669a-3-3p
- mmu-miR-669a-3p
- mmu-miR-669c-3p
- mmu-miR-669o-3p
- mmu-miR-672-3p
- mmu-miR-692
- mmu-miR-693-5p
- mmu-miR-709
- mmu-miR-712-5p
- mmu-miR-758-3p
- mmu-miR-7b-5p
- mmu-miR-883a-3p
- mmu-miR-883a-5p
- mmu-miR-883b-3p
- mmu-miR-93-5p
